Kinase: LMTK2 (lemur tail kinase 2)
Species: Homo sapiens
Database: KEA3, STRING.bind library
Content: physical partners from STRING

Interacting proteins (5):
CDK5, CDK5R1, CFTR, PPM1G, PPP1CC
